Organism: Homo sapiens
Source: Rat Genome Database disease ontology annotations
Evidence codes: IAGP association of genotype and phenotype

Genes annotated directly (2):
- GATM (glycine amidinotransferase): IAGP from ClinVar; IAGP from OMIM; IAGP from ClinVar PMID:25741868; 2 more
- EHHADH (enoyl-CoA hydratase and 3-hydroxyacyl CoA dehydrogenase): IAGP from ClinVar PMID:25741868

Disease: Fanconi renotubular syndrome 1
A Fanconi syndrome that has material basis in heterozygous mutation in the GATM gene on chromosome 15q21.
Identifier: DOID:0080757
Synonyms: FRTS1
Parent terms: is a autosomal dominant disease; is a Fanconi syndrome
